ELAVL1 (Homo sapiens): relations recorded in MSigDB transcription factor motif sets

ELAVL1 has its expression controlled by ATF2; CREB1; ELK1; ESR1; ESRRA; GTF2A1; GTF2A2; JUN; LEF1; PAX4; SOX9; ZBTB14.